Gene class: Single cell expression cluster 91: Pituicytes/FSC - Homeostasis & neuron support
Species: Homo sapiens
Database: Human Protein Atlas

Genes (104):
- ZSCAN23 (zinc finger and SCAN domain containing 23)
- SON (SON DNA and RNA binding protein)
- NFIA (nuclear factor I A)
- MKX (mohawk homeobox)
- ZMAT1 (zinc finger matrin-type 1)
- MOXD1 (monooxygenase DBH like 1)
- NYNRIN (NYN domain and retroviral integrase containing)
- PTPDC1 (protein tyrosine phosphatase domain containing 1)
- PCGF5 (polycomb group ring finger 5)
- MSI2 (musashi RNA binding protein 2)
- SLITRK1 (SLIT and NTRK like family member 1)
- TTC14 (tetratricopeptide repeat domain 14)
- PTPRT (protein tyrosine phosphatase receptor type T)
- MAPK4 (mitogen-activated protein kinase 4)
- PCDHB13 (protocadherin beta 13)
- SSBP2 (single stranded DNA binding protein 2)
- SALL2 (spalt like transcription factor 2)
- FAXC (failed axon connections homolog, metaxin like GST domain containing)
- FZD8 (frizzled class receptor 8)
- SLCO1C1 (solute carrier organic anion transporter family member 1C1)
- LRP4 (LDL receptor related protein 4)
- YTHDC2 (YTH N6-methyladenosine RNA binding protein C2)
- L3MBTL3 (L3MBTL histone methyl-lysine binding protein 3)
- FBXO21 (F-box protein 21)
- RGS4 (regulator of G protein signaling 4)
- PCDH15 (protocadherin related 15)
- SLC16A2 (solute carrier family 16 member 2)
- SLC25A48 (solute carrier family 25 member 48)
- DCUN1D4 (defective in cullin neddylation 1 domain containing 4)
- COL8A1 (collagen type VIII alpha 1 chain)
- CNIH3 (cornichon family AMPA receptor auxiliary protein 3)
- ENSG00000279983
- TBC1D10A (TBC1 domain family member 10A)
- ASPNAT (aspartate N-acetyltransferase)
- SHROOM4 (shroom family member 4)
- PLCH1 (phospholipase C eta 1)
- SYT11 (synaptotagmin 11)
- ZDHHC9 (zDHHC palmitoyltransferase 9)
- ATP13A4 (ATPase 13A4)
- SDK1 (sidekick cell adhesion molecule 1)
- PURG (purine rich element binding protein G)
- ZNF559-ZNF177 (ZNF559-ZNF177 readthrough)
- ADCYAP1R1 (ADCYAP receptor type I)
- LONP2 (lon peptidase 2, peroxisomal)
- VIPR2 (vasoactive intestinal peptide receptor 2)
- B3GALT1 (beta-1,3-galactosyltransferase 1)
- IMMP2L (inner mitochondrial membrane peptidase subunit 2)
- SLIT2 (slit guidance ligand 2)
- SIRAL1 (SIR2 antiphage like 1)
- MMGT1 (membrane magnesium transporter 1)
- ZNF528 (zinc finger protein 528)
- FAT3 (FAT atypical cadherin 3)
- PRICKLE2 (prickle planar cell polarity protein 2)
- CDC14B (cell division cycle 14B)
- P2RY1 (purinergic receptor P2Y1)
- EDN3 (endothelin 3)
- WASF3 (WASP family member 3)
- SOBP (sine oculis binding protein homolog)
- ERBB4 (erb-b2 receptor tyrosine kinase 4)
- MAPK10 (mitogen-activated protein kinase 10)
- HYCC1 (hyccin PI4KA lipid kinase complex subunit 1)
- WDR6 (WD repeat domain 6)
- COL4A5 (collagen type IV alpha 5 chain)
- ANKRD6 (ankyrin repeat domain 6)
- COL25A1 (collagen type XXV alpha 1 chain)
- RABGAP1 (RAB GTPase activating protein 1)
- ST3GAL5 (ST3 beta-galactoside alpha-2,3-sialyltransferase 5)
- LRRC8D (leucine rich repeat containing 8 VRAC subunit D)
- ASTN2 (astrotactin 2)
- GFRA1 (GDNF family receptor alpha 1)
- HMGA2 (high mobility group AT-hook 2)
- BOC (BOC cell adhesion associated, oncogene regulated)
- COL4A6 (collagen type IV alpha 6 chain)
- LGI1 (leucine rich glioma inactivated 1)
- ENSG00000290316
- XPR1 (xenotropic and polytropic retrovirus receptor 1)
- CHST10 (carbohydrate sulfotransferase 10)
- ATOH8 (atonal bHLH transcription factor 8)
- LGR6 (leucine rich repeat containing G protein-coupled receptor 6)
- PDE7B (phosphodiesterase 7B)
- ARC (activity regulated cytoskeleton associated protein)
- PLEKHA5 (pleckstrin homology domain containing A5)
- C19orf85 (chromosome 19 open reading frame 85)
- CSTPP1 (centriolar satellite-associated tubulin polyglutamylase complex regulator 1)
- NLGN4X (neuroligin 4 X-linked)
- XKRX (XK related X-linked)
- ZNF334 (zinc finger protein 334)
- GPC6 (glypican 6)
- SLC9A6 (solute carrier family 9 member A6)
- ADGRV1 (adhesion G protein-coupled receptor V1)
- GRIK3 (glutamate ionotropic receptor kainate type subunit 3)
- KCTD1 (potassium channel tetramerization domain containing 1)
- EFNA5 (ephrin A5)
- LONRF2 (LON peptidase N-terminal domain and ring finger 2)
- TRMT11 (tRNA methyltransferase 11)
- GALNT10 (polypeptide N-acetylgalactosaminyltransferase 10)
- HTR1A (5-hydroxytryptamine receptor 1A)
- STK32A (serine/threonine kinase 32A)
- ZNF483 (zinc finger protein 483)
- OSGIN2 (oxidative stress induced growth inhibitor family member 2)
- MYO16 (myosin XVI)
- LANCL3 (LanC like family member 3)
- NCKAP1 (NCK associated protein 1)
- HMCN1 (hemicentin 1)
